# glucocorticoid deficiency 2

Organism: Danio rerio
Source: Alliance of Genome Resources disease annotations
Evidence codes: IEA electronic annotation

A familial glucocorticoid deficiency that has material basis in homozygous mutation in the MRAP gene, encoding melanocortin-2 receptor accessory protein, on chromosome 21q22.

Associated genes (1):
- mrap (melanocortin 2 receptor accessory protein): implicated via orthology, IEA based on MRAP (Hsa), Mrap (Mmu)

Identifier: DOID:0061242
Synonyms: familial glucocorticoid deficiency 2; FGD2; GCCD2; MRAP-related condition
Parent terms: is a autosomal recessive disease; is a familial glucocorticoid deficiency; is a Adrenal Insufficiency
